Organism: Homo sapiens
Source: Enrichr library PFOCR Pathways 2023
Set type: genes read from a pathway figure of a published paper
Resource: https://pfocr.wikipathways.org/

Genes (31):
- CAMK2G (calcium/calmodulin dependent protein kinase II gamma)
- LUM (lumican)
- RALB (RAS like proto-oncogene B)
- GSTK1 (glutathione S-transferase kappa 1)
- ROCK2 (Rho associated coiled-coil containing protein kinase 2)
- PDCD4 (programmed cell death 4)
- GNA11 (G protein subunit alpha 11)
- KITLG (KIT ligand)
- PRKCA (protein kinase C alpha)
- PLD1 (phospholipase D1)
- ABCC4 (ATP binding cassette subfamily C member 4 (PEL blood group))
- GNG12 (G protein subunit gamma 12)
- EHHADH (enoyl-CoA hydratase and 3-hydroxyacyl CoA dehydrogenase)
- PEX2 (peroxisomal biogenesis factor 2)
- CRAT (carnitine O-acetyltransferase)
- PPARA (peroxisome proliferator activated receptor alpha)
- PEX13 (peroxisomal biogenesis factor 13)
- ARHGEF12 (Rho guanine nucleotide exchange factor 12)
- FZD1 (frizzled class receptor 1)
- SCP2 (sterol carrier protein 2)
- CAMK2D (calcium/calmodulin dependent protein kinase II delta)
- PPARG (peroxisome proliferator activated receptor gamma)
- TWIST2 (twist family bHLH transcription factor 2)
- EGFR (epidermal growth factor receptor)
- HOXD10 (homeobox D10)
- PTEN (phosphatase and tensin homolog)
- MET (MET proto-oncogene, receptor tyrosine kinase)
- CD44 (CD44 molecule (IN blood group))
- CAT (catalase)
- MECOM (MDS1 and EVI1 complex locus)
- PEX11A (peroxisomal biogenesis factor 11 alpha)

Gene set: PMC5950532 F6
Study: PMC5950532
